# receptor antagonist activity

Organism: Homo sapiens
Source: Harmonizome dataset GO Molecular Function Annotations
Set type: molecular function
Association: gene-molecular function associations from curated gene annotations
Measurement: association by literature curation

Interacts with receptors to reduce the action of another ligand, the agonist. (Gene Ontology, GO_0048019)

Genes (10):
ADH7, AGTR2, CCL5, DKK1, ESR2, IL18BP, IL1RN, IL36RN, LRPAP1, PXDN

Link: http://amigo.geneontology.org/amigo/term/GO:0048019
